resistance to chemicals: decreased (selenium(2+))
Saccharomyces cerevisiae S288C, Saccharomyces Genome Database phenotype annotations

Parent terms: is a resistance to chemicals: decreased

Genes whose perturbation gives this phenotype (39):
- SNF6 (Snf6p): null, classical genetics PMID:22747191
- TOP1 (DNA topoisomerase 1): null, classical genetics PMID:22747191
- RAD57 (putative DNA-dependent ATPase RAD57): null, classical genetics PMID:22747191
- RIB4 (lumazine synthase RIB4): null, classical genetics PMID:22747191
- RAD52 (recombinase RAD52): null, classical genetics PMID:22747191
- TAF14 (TATA-binding protein-associated factor TAF14): null, classical genetics PMID:22747191
- VMA9 (H(+)-transporting V0 sector ATPase subunit e): null, classical genetics PMID:22747191
- GCN5 (histone acetyltransferase GCN5): null, classical genetics PMID:22747191
- CYS3 (cystathionine gamma-lyase CYS3): null, classical genetics PMID:22747191
- VMA5 (H(+)-transporting V1 sector ATPase subunit C): null, classical genetics PMID:22747191
- RAD24 (Rad24p): null, classical genetics PMID:22747191
- RAD51 (recombinase RAD51): null, classical genetics PMID:22747191
- YCL007C: null, classical genetics PMID:22747191
- RAD54 (DNA-dependent ATPase RAD54): null, classical genetics PMID:22747191
- RAD5 (DNA helicase RAD5): null, classical genetics PMID:22747191
- RAD6 (E2 ubiquitin-conjugating protein RAD6): null, classical genetics PMID:22747191
- ADA2 (chromatin-binding transcription regulator ADA2): null, classical genetics PMID:22747191
- MMS4 (Mms4p): null, classical genetics PMID:22747191
- GLR1 (glutathione-disulfide reductase GLR1): null, classical genetics PMID:22747191
- UAF30 (Uaf30p): null, classical genetics PMID:22747191
- HOM6 (homoserine dehydrogenase): null, classical genetics PMID:22747191
- YPR099C (uncharacterized protein): null, classical genetics PMID:22747191
- VPS34 (phosphatidylinositol 3-kinase VPS34): null, classical genetics PMID:22747191
- VMA4 (H(+)-transporting V1 sector ATPase subunit E): null, classical genetics PMID:22747191
- RAD50 (MRX complex DNA-binding subunit): null, classical genetics PMID:22747191
- VMA8 (H(+)-transporting V1 sector ATPase subunit D): null, classical genetics PMID:22747191
- XRS2 (Xrs2p): null, classical genetics PMID:22747191
- YPK9 (putative acid anhydride hydrolase): null, classical genetics, strain background is his3 mutant, and expression of HIS3 partially suppresses selenium sensitivity PMID:19345671
- MUS81 (Mus81p): null, classical genetics PMID:22747191
- MRE11 (MRX complex nuclease subunit): null, classical genetics PMID:22747191
- VMA1 (H(+)-transporting V1 sector ATPase subunit A): null, classical genetics PMID:22747191
- CIK1 (Cik1p): null, classical genetics PMID:22747191
- GRR1 (SCF ubiquitin ligase complex subunit GRR1): null, classical genetics PMID:22747191
- CBF1 (Cbf1p): null, classical genetics PMID:22747191
- GSH1 (glutamate--cysteine ligase): null, classical genetics PMID:22747191
- VPH1 (H(+)-transporting V0 sector ATPase subunit a): null, classical genetics PMID:22747191
- RAD55 (putative DNA-dependent ATPase RAD55): null, classical genetics PMID:22747191
- VMA2 (H(+)-transporting V1 sector ATPase subunit B): null, classical genetics PMID:22747191
- NGG1 (histone acetyltransferase NGG1): null, classical genetics PMID:22747191
